Organism: Arabidopsis thaliana
Source: Gene Ontology annotations
Aspect: molecular function
Evidence codes: EXP inferred from experiment; IMP mutant phenotype; TAS traceable author statement

Genes annotated directly (4):
- RLP23 (receptor like protein 23): enables, TAS PMID:32796867
- RLP42 (receptor like protein 42): enables, EXP PMID:24259685
- SD1-29 (S-domain-1 29): enables, IMP PMID:25729922
- SOBIR1 (Leucine-rich repeat protein kinase family protein): enables, EXP PMID:23716655

GO term: pattern recognition receptor activity
Combining with a pathogen-associated molecular pattern (PAMP), a structure conserved among microbial species to initiate an innate immune response.
Identifier: GO:0038187
Synonyms: PRR; PRR activity
Parent terms: is a signaling receptor activity
